Organism: Homo sapiens
Source: miEAA, miRWalk GO mature

microRNAs (28):
hsa-miR-345-5p, hsa-miR-484, hsa-miR-101-3p, hsa-miR-15a-5p, hsa-miR-106b-5p, hsa-miR-192-5p, hsa-miR-129-2-3p, hsa-miR-34c-5p, hsa-miR-1-3p, hsa-miR-125b-5p, hsa-miR-21-5p, hsa-miR-155-5p, hsa-miR-24-3p, hsa-miR-215-5p, hsa-miR-877-3p, hsa-miR-326, hsa-miR-92b-3p, hsa-miR-26a-5p, hsa-miR-28-5p, hsa-miR-196b-5p, hsa-miR-615-3p, hsa-miR-16-5p, hsa-miR-324-5p, hsa-miR-193b-3p, hsa-miR-324-3p,
hsa-miR-23b-3p, hsa-miR-199a-5p, hsa-miR-183-5p

microRNA set: GO0016447 somatic recombination of immunoglobulin gene segments
